# inflammatory bowel disease 17

Organism: Homo sapiens
Source: Rat Genome Database disease ontology annotations
Evidence codes: EXP inferred from experiment; IAGP association of genotype and phenotype

An inflammatory bowel disease that has material basis in variation in the IL23R gene on chromosome 1p31.3.

Genes annotated directly (1):
- IL23R (interleukin 23 receptor): EXP from CTD; IAGP from OMIM

Identifier: DOID:0110883
Synonyms: IBD17
Parent terms: is a monogenic disease; is a inflammatory bowel disease
